# Porphyria

Organism: Homo sapiens
Source: Enrichr library Rare Diseases AutoRIF ARCHS4 Predictions
Set type: genes associated with a disease
Resource: https://amp.pharm.mssm.edu/geneshot/

Genes (200):
HAO1, SLC27A2, BHMT, HPR, KHK, ADH1A, CYP4A11, GLYAT, CFHR2, APOF, NR1I2, GCKR, EPHX1, ORM1, C4BPA, FGL1, HP, KNG1, FTCD, SERPINC1, AOX1, PLA2G12B, MST1P2, CYP2C18, CFB,
ANGPTL3, FGB, CYP2A6, C8A, FETUB, UGT2B10, ACSM2A, SERPIND1, C5, GYS2, ABCG5, SAA4, PCK2, ABCG8, SLCO1B1, TMEM176A, ITIH2, LPA, EHHADH, APCS, DPYS, FCN2, RBP5, ACOX2, APOC2,
ACOT12, SERPINA7, RP5-966M1.6, MTND4P20, CYP2C9, CPB2, C2, SELENOP, CFHR4, BAAT, TAT, GLYCTK, AGXT, F7, PGLYRP2, PLGLB2, HRG, AMBP, CFHR3, SLC25A47, CYP8B1, CFI, SLC28A1, SERPINA1, SLC38A3,
MBL2, PCK1, F11, ADH1C, CYP2B6, MLXIPL, ASL, SLC2A2, APOC3, MAT1A, SULT2A1, CYP2E1, HSD17B6, OTC, TST, NAT2, ARG1, ALDH4A1, CYP4F2, C3, HABP2, HYAL1, PAH, FMO3, G6PC1,
ITIH3, GNMT, F9, RBP4, ITIH4, C8B, FGA, SEC16B, APOC4-APOC2, APOA5, ABCB11, INHBC, SLC22A7, C9, F5, A1BG, VTN, POR, APOH, TDO2, LRG1, TMPRSS6, UGT1A4, GLYATL1, SERPINF2,
DMGDH, BHMT2, ABCC6, PRODH2, ACSM2B, NR1H4, C6, F12, AFM, SERPINA10, PROC, ITIH1, HGD, UROC1, CYP4A22, HPD, SERPINA11, SERPINA4, AGXT2, SHMT1, PCYT2, ACAA1, ACSM5, SLC22A1, GJB1,
CYP2D6, CFH, ORM2, PLG, CYP2C8, AMDHD1, ASGR2, ABCB4, ENTPD5, ADH6, CES1, C4A, UGT2B4, PON1, ALB, FGG, C3P1, ANG, APOC1, TFR2, RP4-608O15.3, HAO2, FMO5, AGT, SDS,
A1CF, CFHR1, ADH4, F13B, TF, AKR1C4, SLC10A1, TMT1A, MST1, PIPOX, ASGR1, HPN, UGT2B15, GBP7, AADAC, HNF4A, SEPHS2, HPX, UGT1A3, RGN, HGFAC, MASP2, UGT2B7, F2, CFHR5
